endometrial stromal cell, placenta full term
Homo sapiens, Human Reference Atlas ASCT+B tables

Located in: endometrial stroma
Organ: placenta full term
References: doi:10.3390/cells1041061; doi:10.1016/j.jcyt.2017.03.001; doi:10.1186/s13287-017-0757-1; doi:10.1095/biolreprod51.4.739; doi:10.1095/biolreprod.108.075226

Gene markers (5):
CD44 ENG ANPEP THY1 MME
